Organism: Saccharomyces cerevisiae S288C
Source: Gene Ontology annotations
Aspect: biological process
Evidence codes: IBA biological aspect of ancestor; IDA direct assay; IEA electronic annotation; IGI genetic interaction; IMP mutant phenotype

Genes annotated directly (9):
- CTO1 (Cto1p): involved in, IMP PMID:25725023
- PHO87: involved in, IGI with PHO90 PMID:11779791; IGI with PHO84 PMID:11779791; IGI with PHO91 PMID:11779791; IBA
- PHO89 (Pho89p): involved in, IMP PMID:9671031; IEA
- PHO91 (Pho91p): involved in, IGI with PHO87 PMID:11779791; IGI with PHO90 PMID:11779791; IGI with PHO84 PMID:11779791; IBA
- PHM7 (Phm7p): involved in, IMP PMID:36592238
- PHO84: involved in, IMP PMID:2038328; IDA PMID:7851439; IEA
- GTR1 (Rag GTPase GTR1): involved in, IMP PMID:1620108
- PHM6 (Phm6p): involved in, IMP PMID:36592238
- PHO90: involved in, IGI with PHO87 PMID:11779791; IGI with PHO84 PMID:11779791; IGI with PHO91 PMID:11779791; IBA

Further genes annotated to more specific terms (4):
- DIC1 (Dic1p)
- MIR1 (Mir1p)
- PIC2 (Cu/Pi carrier)
- SYG1 (Syg1p)

GO term: phosphate ion transport
The directed movement of phosphate ions into, out of or within a cell, or between cells, by means of some agent such as a transporter or pore.
Identifier: GO:0006817
Parent terms: is a inorganic anion transport
Child terms with annotated genes: phosphate ion transmembrane transport (5)
